Organism: Rattus norvegicus
Source: Rat Genome Database, Mammalian Phenotype annotations

Genes whose perturbation gives this phenotype (1):
- Cdkn1b (cyclin-dependent kinase inhibitor 1B): PMID:30893315

Phenotype: increased circulating estradiol level
greater than the normal blood concentration of this most potent naturally occurring estrogen in mammals
Identifier: MP:0005182
Synonyms: increased circulating oestradiol level
Parent terms: is a increased circulating estrogen level; is a abnormal circulating estradiol level
